Organism: Mus musculus
Source: Gene Ontology annotations
Aspect: molecular function
Evidence codes: IBA biological aspect of ancestor; IEA electronic annotation; ISO sequence orthology

Genes annotated directly (8):
- Actb (actin, beta): enables, IBA; IEA; ISO
- Actbl2 (actin, beta-like 2): enables, IBA
- Acte1 (actin, epsilon 1): enables, IBA
- Actg1 (actin, gamma, cytoplasmic 1): enables, IBA; ISO
- Actn2 (actinin alpha 2): enables, ISO; IEA
- Actn4 (actinin alpha 4): enables, ISO
- Camk2b (calcium/calmodulin-dependent protein kinase II, beta): enables, ISO
- Dbnl (drebrin-like): enables, ISO; IEA

GO term: structural constituent of postsynaptic actin cytoskeleton
The action of a molecule that contributes to the structural integrity of a postsynaptic actin cytoskeleton.
Identifier: GO:0098973
Parent terms: is a structural constituent of cytoskeleton; is a structural constituent of postsynapse
